Organism: Homo sapiens
Source: Harmonizome dataset HMDB Metabolites of Enzymes
Set type: metabolite
Association: protein-metabolite associations by manual literature curation
Measurement: association by literature curation

Genes (34):
- APOA1 (apolipoprotein A1)
- APOA4 (apolipoprotein A4)
- APOA5 (apolipoprotein A5)
- APOB (apolipoprotein B)
- APOC3 (apolipoprotein C3)
- APOE (apolipoprotein E)
- CD36 (CD36 molecule (CD36 blood group))
- CEL (carboxyl ester lipase)
- CES1 (carboxylesterase 1)
- CETP (cholesteryl ester transfer protein)
- CPT1A (carnitine palmitoyltransferase 1A)
- CPT1B (carnitine palmitoyltransferase 1B)
- CPT2 (carnitine palmitoyltransferase 2)
- DGAT1 (diacylglycerol O-acyltransferase 1)
- DGAT2 (diacylglycerol O-acyltransferase 2)
- LIPA (lipase A, lysosomal acid type)
- LIPC (lipase C, hepatic type)
- LIPE (lipase E, hormone sensitive type)
- LIPF (lipase F, gastric type)
- LIPG (lipase G, endothelial type)
- LPL (lipoprotein lipase)
- MGLL (monoglyceride lipase)
- MOGAT1 (monoacylglycerol O-acyltransferase 1)
- MOGAT2 (monoacylglycerol O-acyltransferase 2)
- MOGAT3 (monoacylglycerol O-acyltransferase 3)
- MTTP (microsomal triglyceride transfer protein)
- P4HB (prolyl 4-hydroxylase subunit beta)
- PLB1 (phospholipase B1)
- PNLIP (pancreatic lipase)
- PNLIPRP1 (pancreatic lipase related protein 1)
- PNLIPRP2 (pancreatic lipase related protein 2 (gene/pseudogene))
- PNPLA3 (patatin like domain 3, 1-acylglycerol-3-phosphate O-acyltransferase)
- PNPLA4 (patatin like domain 4, phospholipase and triacylglycerol lipase)
- SLC27A1 (solute carrier family 27 member 1)

Set: TG(20:3n6/24:0/22:5(7Z,10Z,13Z,16Z,19Z))
Link: http://www.hmdb.ca/metabolites/HMDB53734
